Organism: Homo sapiens
Source: Enrichr library HuBMAP ASCTplusB augmented 2022
Set type: marker genes of a cell type
Resource: https://hubmapconsortium.github.io/ccf-asct-reporter/

Genes (103):
ABTB3, ATP10A, BICDL1, CAMK4, CD2, CD247, CD3D, CD3E, CD4, CD40LG, CD7, CD8A, CD8B, CD96, CNPY4, CST7, CTSL, CYP1B1, DGKA, DMTN, DPP4, DTHD1, DTX3, E2F3P1, ENPP2,
EOMES, F5, FASLG, GATA3, GFI1, GIMAP6, GPR171, GPR68, GRAMD1B, GZMA, GZMK, ICOS, IL2RB, IL32, ITK, ITPRIPL2, KLRD1, LCK, LGR6, LPCAT2, LRIG1, MACROH2A2, MCM6, MT1F, NLRC3,
NPL, NTRK1, PDE3B, PFKP, PHF19, PLCXD2, PRF1, PRKCH, PRKCQ, PTGFRN, PTGIR, PTPN7, PYHIN1, RASGRF2, RASGRP4, RGL1, RHOU, RNF157, RORA, RP11-1094M14.8, RP11-402J7.2, RP11-686D22.10, S1PR5, SAMD3, SEC31B,
SEPTIN1, SH2D1A, SH2D2A, SIRPG, SKAP1, SLFN5, SPOCK2, STAT4, TCF7, THEMIS, TJP2, TNFRSF25, TNFRSF8, TNIK, TOMM20P2, TOX2, TRAC, TRAT1, TRBC1, TRBC2, TRERF1, TRGV10, TXK, UBASH3A, VAMP1,
VEGFA, ZAP70, ZBED2

Gene list: CD8-positive, Alpha-Beta T cell - Spleen
